Organism: Homo sapiens
Source: DSigDB
Evidence: text mining of abstracts

Genes named with it (1):
- KLK8 (kallikrein related peptidase 8): PMID 24126376, 21169694, 20525731, 22178908, 20124695, 24325449

Compound: 1-o-phosphonopentofuranose
